Organism: Saccharomyces cerevisiae
Source: YeastEnrichr library GO Biological Process 2018
Set type: genes annotated to a Gene Ontology biological process

Genes (12):
MNE1, NAM2, BI4, PET54, Q0255, SUV3, MSS116, CBP2, MRS1, MSS18, BI3, AI5_BETA

Gene set: RNA splicing, via transesterification reactions with guanosine as nucleophile (GO:0000376)
